Pathway: Abacavir transmembrane transport
Species: Rattus norvegicus
Database: Reactome, Enrichment Map gene sets
Identifier: 10186139
Note: members projected from human orthologs

Genes (3):
- Slc22a2 (solute carrier family 22 member 2)
- Slc22a3 (solute carrier family 22 member 3)
- Slc22a1 (solute carrier family 22 member 1)
